Organism: Homo sapiens
Source: Orphanet rare diseases and associated genes

Associated genes (1):
- ABCC8 (ATP binding cassette subfamily C member 8): disease-causing germline mutation(s), PMID:21967988

Disease: Diazoxide-resistant focal hyperinsulinism due to SUR1 deficiency
A rare, congenital, isolated hyperinsulinism disorder characterized by diazoxide unresponsive recurrent episodes of hyperinsulinemic hypoglycemia resulting from an excessive insulin secretion by the pancreatic beta-cells due to a mutation in the ABCC8 gene. Pancreatic involvement is focal and can be cured by a selective partial pancreatectomy. Hypoglycemia may lead to variable clinical manifestations, ranging from asymptomatic hypoglycemia revealed by routine blood glucose monitoring to macrosomia at birth, mild to moderate hepatomegaly and life-threatening hypoglycemic coma or status epilepticus, further leading to poor neurological outcome.
Identifier: ORPHA:276598
Parent terms: is a Diazoxide-resistant focal hyperinsulinism
